Organism: Homo sapiens
Source: Harmonizome dataset Pathway Commons Protein-Protein Interactions
Set type: interacting protein
Association: protein-protein associations from low-throughput or high-throughput protein-protein interaction data
Measurement: association by data aggregation

Genes (643):
AARS1, ABCE1, ACAT1, ACO2, ACP1, ACSM3, ACTB, ACTC1, ACTG1, ACTN1, ACTN4, ACTR1A, ACTR2, ACTR3, ADAMTSL4, ADD1, AFDN, AGFG1, AIMP2, AK2, AKR7A2, ALDH18A1, ANKHD1, ANKRD17, ANXA1,
ANXA11, ANXA2, ANXA4, ANXA6, ANXA7, AP1B1, AP2A1, AP2A2, AP2B1, AP2M1, AP2S1, AP3S1, APOA1, APOA2, APOA4, APOB, APOE, APOL2, APRT, ARF1, ARF4, ARF5, ARL2, ARPC3, ARPC4,
ASNS, ATAD3A, ATP5F1A, ATP5F1B, ATP5ME, ATP5PO, ATXN2L, BLVRB, BOLA2, BUB3, BYSL, BZW1, CACYBP, CAD, CAND1, CAPN1, CAPNS1, CAPRIN1, CAPZA1, CAPZB, CBL, CBX3, CCAR1, CCT2, CCT3,
CCT4, CCT6A, CCT7, CCT8, CD2AP, CD9, CDC42, CDC42BPB, CDK1, CFL1, CHCHD3, CHD4, CHMP2A, CHMP4B, CIRBP, CLIC1, CLINT1, CLTA, CLTC, CNBP, CNOT1, COASY, COPB1, COPG2, COPZ1,
CORO1C, CPSF7, CRKL, CSE1L, CSNK1A1, CSNK2B, CST4, CTSD, CTSH, CYCS, DARS1, DAZAP1, DBN1, DDOST, DDX1, DDX17, DDX18, DDX21, DDX39B, DDX3X, DDX42, DDX5, DDX6, DECR1, DHX16,
DHX30, DIAPH1, DIMT1, DNAJC7, DNM2, DNMT1, DOCK1, DOCK5, DRG1, DYNC1H1, EBNA1BP2, EDC4, EEF1B2, EEF1D, EEF1E1, EEF2, EFTUD2, EIF2S1, EIF3A, EIF3B, EIF3C, EIF3D, EIF3E, EIF3I, EIF3K,
EIF3L, EIF4A1, EIF4A3, EIF4E, EIF4G1, EIF4G2, EIF4H, ELAVL1, EMD, ENO1, EPB41, EPB41L2, EPN1, EPRS1, EPS15, EPS15L1, ERLIN1, ESD, ESYT1, ETF1, EZR, FARSB, FASN, FBL, FERMT3,
FKBP4, FLNA, FLNB, FLNC, FLOT1, FSCN1, FUBP1, FUBP3, FUS, G3BP1, GALK1, GANAB, GAPDH, GART, GBE1, GCN1, GET3, GLRX3, GMPS, GNAI3, GNB1L, GOLGA7, GP1BB, GRB2, GSTK1,
GSTP1, GTF2B, H1-10, H1-4, H1-5, H2BC13, H3-4, H4C6, HADHA, HBA2, HBE1, HBG1, HBG2, HBZ, HEATR1, HIP1, HIP1R, HK2, HLA-A, HMGA1, HMGB1, HMGB2, HNRNPA0, HNRNPA1, HNRNPA2B1,
HNRNPA3, HNRNPAB, HNRNPC, HNRNPD, HNRNPDL, HNRNPF, HNRNPH1, HNRNPH3, HNRNPK, HNRNPL, HNRNPM, HNRNPR, HNRNPU, HP1BP3, HSD17B10, HSP90AA1, HSP90AB1, HSPA1B, HSPA5, HSPA8, HSPA9, HSPB1, HSPD1, HSPE1, IARS1,
IGF2BP1, IGF2BP2, IGF2R, IGHG1, ILF2, ILF3, IMMT, INPPL1, IPO5, IPO7, IQGAP1, IQGAP2, IST1, ITGA4, ITGA5, ITGB1, ITSN2, KHSRP, KIDINS220, KIF2C, KIF5A, KIF5B, KPNA2, KPNB1, KRT1,
KRT10, KRT16, KRT18, KRT19, KRT2, KRT6A, KRT8, LARP1, LARS1, LDHA, LDHB, LGALS1, LIMS1, LMNA, LMNB1, LONP1, LRPPRC, LRRC59, LSM3, LYPLA1, MACF1, MACROD1, MACROH2A1, MAP4, MAPK1,
MARCKS, MARS1, MATR3, MBNL1, MCM2, MCM3, MCM5, MCM6, MCM7, MDH2, MDN1, MEMO1, MIF, MRPL19, MRPS23, MRTO4, MSN, MTHFD1, MTREX, MX1, MYBBP1A, MYH10, MYH14, MYH9, MYL12A,
MYL12B, MYL4, MYL6, MYL6B, MYO18A, MYO1D, NAA15, NAA38, NACA, NAP1L4, NAPA, NAT10, NDUFA2, NDUFS1, NDUFS3, NONO, NOP56, NPM1, NQO1, NSUN2, NTPCR, NUCLEOLIN, NUDC, NUDT21, NUP155,
NUP188, NUP205, NUP210, NUP214, NUP93, PABPC1, PABPC4, PAFAH1B3, PAICS, PARP1, PCBP1, PCBP2, PCM1, PCMT1, PDCD10, PDCD6IP, PDHA1, PES1, PFDN2, PFKL, PFKM, PFKP, PFN1, PGAM5, PHACTR4,
PHB2, PHF5A, PHGDH, PI4KA, PICALM, PIK3R2, PIN1, PIP, PITPNB, PKM, PLA2G4A, PLEC, PMVK, PNP, PPA1, PPIA, PPID, PPIH, PPIL1, PPP1CA, PPP1CB, PPP1CC, PPP2R1A, PPT1, PRDX2,
PRDX3, PRDX6, PREB, PRKDC, PRMT1, PRMT5, PRPF3, PRPF8, PRRC2C, PSMA1, PSMA3, PSMA4, PSMA5, PSMA6, PSMA7, PSMB1, PSMB2, PSMB6, PSMC5, PSMC6, PSMD11, PSMD12, PSMD13, PSMD2, PSMD3,
PSMD9, PSME3, PTBP1, PTGES3, PTPN11, PTPN23, PUM1, PYCR1, QARS, QKI, RAB10, RAB11A, RAB1A, RAB35, RAB5A, RAB5B, RAB5C, RAB7A, RAB8A, RAC1, RAC2, RACK1, RALY, RAN, RANBP1,
RAP1B, RAP2B, RARS1, RAVER1, RBM14, RBM3, RBM4, RBMX, RCC1, RCC2, RFC4, RHOC, RPA1, RPL10, RPL10A, RPL11, RPL12, RPL13, RPL13A, RPL14, RPL15, RPL17, RPL18, RPL18A, RPL19,
RPL21, RPL22, RPL23A, RPL26, RPL27A, RPL28, RPL3, RPL30, RPL31, RPL32, RPL35, RPL36, RPL38, RPL4, RPL5, RPL6, RPL7, RPL7A, RPL8, RPLP0, RPS10, RPS11, RPS13, RPS14, RPS15A,
RPS16, RPS18, RPS19, RPS2, RPS20, RPS21, RPS23, RPS24, RPS25, RPS26, RPS27, RPS28, RPS3, RPS3A, RPS4X, RPS5, RPS6, RPS7, RPS8, RPS9, RPSA, RSL1D1, RUVBL2, S100A7, S100A8,
S100A9, SARS1, SART3, SCAP, SCRIB, SDCBP, SDHA, SDHB, SEC24C, SEC31A, SEC61B, SEPTIN11, SEPTIN2, SEPTIN7, SEPTIN9, SERPINH1, SF1, SF3B3, SFPQ, SLC25A5, SLC2A1, SLIRP, SLK, SMARCA4, SMARCA5,
SMCHD1, SND1, SNRNP200, SNRNP70, SNRPA1, SNRPD1, SNRPD2, SNRPD3, SNRPF, SNU13, SNX2, SNX3, SORBS1, SPTAN1, SPTBN1, SRM, SRP14, SRP68, SRP72, SRP9, SRSF1, SRSF6, SRSF9, SSRP1, STAT5B,
STMN1, STOM, STON2, STX7, SYK, SYNCRIP, TAGLN2, TARDBP, TARS1, TBC1D15, TCERG1, TCP1, TFAM, TFRC, TIA1, TIAL1, TLN1, TMPO, TNPO1, TOMM34, TOP1, TOP2A, TRAP1, TRIM28, TTC9C,
TTLL12, TUBB, TUBB4B, TUBB6, TXN, U2AF2, UBAP2L, UBC, UBE2M, UBE2NL, UBL5, UBR4, UCK2, UPF1, UTP18, VAMP8, VAPA, VARS1, VASP, VCAM1, VCL, VCP, VDAC1, VDAC2, VIM,
VPS4B, VSNL1, VTA1, WASF2, WDR36, XPO1, XPO5, XRCC5, XRCC6, YARS1, YBX1, YES1, YTHDF2, YWHAB, YWHAE, YWHAG, YWHAZ, ZYX

Set: SAR1B
secretion associated, Ras related GTPase 1B. The protein encoded by this gene is a small GTPase that acts as a homodimer. The encoded protein is activated by the guanine nucleotide exchange factor PREB and is involved in protein transport from the endoplasmic reticulum to the Golgi. This protein is part of the COPII coat complex. Defects in this gene are a cause of chylomicron retention disease (CMRD), also known as Anderson disease (ANDD). Two transcript variants encoding the same protein have been found for this gene. [provided by RefSeq, Mar 2010] (NCBI Entrez Gene Database, 51128)
Link: http://www.ncbi.nlm.nih.gov/gene/51128
